Set: Hepatitis C virus subtype 2c full_polyprotein 1..3033
Species: Homo sapiens
Database: Enrichr library Virus-Host PPI P-HIPSTer 2020
Set type: human proteins that interact, or are predicted to interact, with a virus or viral protein
Resource: http://phipster.org/

Genes (60):
- CHRNA10 (cholinergic receptor nicotinic alpha 10 subunit)
- YWHAZ (tyrosine 3-monooxygenase/tryptophan 5-monooxygenase activation protein zeta)
- STAT3 (signal transducer and activator of transcription 3)
- SRC (SRC proto-oncogene, non-receptor tyrosine kinase)
- CD8A (CD8 subunit alpha)
- CSNK2A1 (casein kinase 2 alpha 1)
- DIAPH1 (diaphanous related formin 1)
- ARRB2 (arrestin beta 2)
- H4C1 (H4 clustered histone 1)
- ESR1 (estrogen receptor 1)
- DDX3X (DEAD-box helicase 3 X-linked)
- YWHAB (tyrosine 3-monooxygenase/tryptophan 5-monooxygenase activation protein beta)
- LILRB1 (leukocyte immunoglobulin like receptor B1)
- H2BC21 (H2B clustered histone 21)
- TERF2 (telomeric repeat binding factor 2)
- VCP (valosin containing protein)
- YWHAE (tyrosine 3-monooxygenase/tryptophan 5-monooxygenase activation protein epsilon)
- VHL (von Hippel-Lindau tumor suppressor)
- VCAM1 (vascular cell adhesion molecule 1)
- PXN (paxillin)
- RAD23B (RAD23 nucleotide excision repair protein B)
- ITGA4 (integrin subunit alpha 4)
- TP53 (tumor protein p53)
- CTNNB1 (catenin beta 1)
- YWHAQ (tyrosine 3-monooxygenase/tryptophan 5-monooxygenase activation protein theta)
- RBL1 (RB transcriptional corepressor like 1)
- EP300 (EP300 lysine acetyltransferase)
- ELAVL1 (ELAV like RNA binding protein 1)
- UBD (ubiquitin like modifier D)
- HSPA4 (heat shock protein family A (Hsp70) member 4)
- MDM2 (MDM2 proto-oncogene)
- SRPK2 (SRSF protein kinase 2)
- BAG3 (BAG cochaperone 3)
- BRCA1 (BRCA1 DNA repair associated)
- GSK3B (glycogen synthase kinase 3 beta)
- PHKG2 (phosphorylase kinase catalytic subunit gamma 2)
- APP (amyloid beta precursor protein)
- YWHAG (tyrosine 3-monooxygenase/tryptophan 5-monooxygenase activation protein gamma)
- NPM1 (nucleophosmin 1)
- YWHAH (tyrosine 3-monooxygenase/tryptophan 5-monooxygenase activation protein eta)
- DHX9 (DExH-box helicase 9)
- CUL1 (cullin 1)
- PFAS (phosphoribosylformylglycinamidine synthase)
- VARS1 (valyl-tRNA synthetase 1)
- FASLG (Fas ligand)
- GRB2 (growth factor receptor bound protein 2)
- HSPA5 (heat shock protein family A (Hsp70) member 5)
- SUMO2 (small ubiquitin like modifier 2)
- ATM (ATM serine/threonine kinase)
- HSP90AA1 (heat shock protein 90 alpha family class A member 1)
- FN1 (fibronectin 1)
- RBL2 (RB transcriptional corepressor like 2)
- SFN (stratifin)
- STAT1 (signal transducer and activator of transcription 1)
- RB1 (RB transcriptional corepressor 1)
- EGFR (epidermal growth factor receptor)
- TERF1 (telomeric repeat binding factor 1)
- EZR (ezrin)
- B2M (beta-2-microglobulin)
- TARS1 (threonyl-tRNA synthetase 1)
